Organism: Bos taurus
Source: Gene Ontology annotations
Aspect: cellular component
Evidence codes: IBA biological aspect of ancestor; IEA electronic annotation; ISS sequence or structural similarity

Genes annotated directly (3):
- CTNS (cystinosin, lysosomal cystine transporter): located in, ISS; IEA
- GPR143 (G protein-coupled receptor 143): located in, IEA | is active in, IBA
- SLC1A4 (solute carrier family 1 member 4): located in, ISS; IEA

Genes annotated directly: located in, IEA (9):
MREG, MFSD12, PMEL, DTNBP1, ATP7A, RAB38, TH, GPNMB, TPCN2

Genes annotated directly: located in, IEA; ISS (4):
DCT, TYRP1, TYR, RAB7A

GO term: melanosome membrane
The lipid bilayer surrounding a melanosome.
Identifier: GO:0033162
Parent terms: is a pigment granule membrane; part of melanosome; part of chitosome
